Organism: Homo sapiens
Source: Enrichr library PFOCR Pathways 2023
Set type: genes read from a pathway figure of a published paper
Resource: https://pfocr.wikipathways.org/

Genes (17):
- CD14 (CD14 molecule)
- IL6 (interleukin 6)
- IRF3 (interferon regulatory factor 3)
- MYD88 (MYD88 innate immune signal transduction adaptor)
- RELA (RELA proto-oncogene, NF-kB subunit)
- TAB2 (TGF-beta activated kinase 1 (MAP3K7) binding protein 2)
- TBK1 (TANK binding kinase 1)
- TIRAP (TIR domain containing adaptor protein)
- TLR3 (toll like receptor 3)
- TLR4 (toll like receptor 4)
- TLR7 (toll like receptor 7)
- TLR9 (toll like receptor 9)
- TNF (tumor necrosis factor)
- TRADD (TNFRSF1A associated via death domain)
- TRAF2 (TNF receptor associated factor 2)
- TRAF3 (TNF receptor associated factor 3)
- TRAF6 (TNF receptor associated factor 6)

Set: PMC5223024 F1
Study: PMC5223024
